HMGCR
Sus scrofa, miEAA, miRTarBase mature

microRNAs (3):
ssc-miR-296-3p, ssc-miR-181d-5p, ssc-miR-150
